Organism: Homo sapiens
Source: miEAA, miRWalk GO mature

microRNAs (49):
hsa-miR-26b-5p hsa-miR-532-3p hsa-miR-27b-3p hsa-miR-106b-5p hsa-miR-130a-3p hsa-miR-20a-5p hsa-miR-30c-5p hsa-miR-30a-5p hsa-miR-1260b hsa-miR-877-5p hsa-miR-17-5p hsa-miR-320a-3p hsa-miR-484 hsa-miR-500a-5p hsa-miR-616-5p hsa-let-7a-5p hsa-miR-520c-3p hsa-miR-30b-5p hsa-miR-196a-5p hsa-miR-423-3p hsa-miR-122-5p hsa-miR-335-5p hsa-miR-320b hsa-miR-296-3p hsa-miR-26a-5p
hsa-miR-324-5p hsa-miR-192-5p hsa-miR-148a-3p hsa-miR-346 hsa-miR-148b-3p hsa-miR-106a-5p hsa-miR-193b-3p hsa-miR-98-5p hsa-miR-92a-3p hsa-miR-93-5p hsa-miR-27a-3p hsa-miR-9-5p hsa-miR-328-3p hsa-let-7b-5p hsa-miR-7-5p hsa-let-7d-5p hsa-miR-15a-5p hsa-miR-130b-3p hsa-miR-16-5p hsa-miR-3620-3p hsa-miR-222-3p hsa-miR-101-3p hsa-miR-215-5p hsa-miR-615-3p

microRNA set: GO0006878 cellular copper ion homeostasis
